Organism: Homo sapiens
Source: miEAA, miRWalk GO mature

microRNAs (11):
- hsa-miR-146a-5p
- hsa-miR-148b-3p
- hsa-miR-192-5p
- hsa-miR-21-5p
- hsa-miR-215-5p
- hsa-miR-24-3p
- hsa-miR-26b-5p
- hsa-miR-30b-3p
- hsa-miR-335-5p
- hsa-miR-633
- hsa-miR-744-5p

microRNA set: GO0048535 lymph node development
